Relations of Homo sapiens GAB1 in curated interaction databases, through Pathway Commons

GAB1 interacts with AFDN (BioGRID) [PMID 34079125]; AKT1 (BioGRID) [PMID 34941261]; ALK (IntAct/BioGRID) [PMID 35384245]; APEX1 (BioGRID) [PMID 28986522]; ARHGAP32 (BIND/IntAct/BioGRID/HPRD) [PMID 12819203]; ARL13B (BioGRID) [PMID 35844135]; ARL4C (IntAct/BioGRID) [PMID 28514442]; ARL6IP4 (IntAct/BioGRID) [PMID 31980649]; AXL (IntAct/BioGRID) [PMID 35384245]; BAG3 (BioGRID) [PMID 23824909]; BCAR3 (IntAct/BioGRID) [PMID 24728074]; BLK (IntAct/BioGRID) [PMID 24728074]; BLNK (IntAct/BioGRID) [PMID 24728074]; BTK (IntAct/BioGRID) [PMID 24728074]; C11orf52 (BioGRID) [PMID 34079125]; C1QBP (BioGRID/HPRD) [PMID 10747014]; CALML5 (IntAct/BioGRID) [PMID 31980649]; CASP1 (IntAct/BioGRID) [PMID 26186194, 28514442, 33961781]; CAV1 (IntAct/BioGRID) [PMID 31980649, 34079125]; CCDC6 (BioGRID) [PMID 32062451]; CDH1 (BioGRID) [PMID 25468996]; CFTR (IntAct) [PMID 36012204]; CRK (IntAct/BioGRID/HPRD) [PMID 12138161, 19380743, 24728074]; CRKL (IntAct/BioGRID/HPRD) [PMID 10753869, 23397142, 24728074, 25241761, 30480076, 31585087]; CUL4B (BioGRID) [PMID 30945288].
GAB1 interacts with CUL9 (BioGRID) [PMID 33961781]; CXADR (BioGRID) [PMID 34079125]; DIRAS3 (BioGRID) [PMID 34079125]; DNAJC5 (BioGRID) [PMID 33957083]; DSG1 (IntAct/BioGRID) [PMID 31980649]; DSP (IntAct/BioGRID) [PMID 31980649]; DYNLT1 (BioGRID) [PMID 26638075]; EGFR (IntAct/BioGRID/HPRD) [PMID 9890893, 10648629, 10913131, 11432805, 18271526, 19401591 and 6 more]; EGLN3 (BioGRID) [PMID 26972000]; EPB41L4A (BioGRID) [PMID 34079125]; EPHA2 (IntAct/BioGRID) [PMID 35384245]; EPHA4 (IntAct/BioGRID) [PMID 35384245]; EPHA5 (IntAct/BioGRID) [PMID 35384245]; EPHB2 (IntAct/BioGRID) [PMID 35384245]; EPOR (HPRD) [PMID 10455108]; ERBB2 (BioGRID) [PMID 23612964]; ETV5 (IntAct) [PMID 31585087]; EZR (IntAct/BioGRID) [PMID 29568061, 34079125]; FCGR2B (BioGRID) [PMID 11453982]; FES (IntAct/BioGRID) [PMID 24728074]; FGFR1 (IntAct/BioGRID) [PMID 18022941, 35384245]; FGFR4 (IntAct/BioGRID) [PMID 35384245]; FLOT1 (BioGRID) [PMID 34079125]; FRS2 (BioGRID/HPRD) [PMID 11353842, 25159185]; GAB2 (BioGRID) [PMID 14982882].
GAB1 interacts with GJA1 (BioGRID) [PMID 34079125]; GJD3 (BioGRID) [PMID 34079125]; GNAI3 (BioGRID) [PMID 19401591]; GRAP2 (IntAct/BioGRID/HPRD) [PMID 9878555, 10913131, 12176364, 24728074, 26186194, 28514442 and 1 more]; GRB2 (BIND/IntAct/BioGRID/HPRD) [PMID 8596638, 9242692, 9804835, 9890893, 10871282, 10913131 and 12 more]; GSK3A (BioGRID) [PMID 36779422]; GSK3B (BioGRID) [PMID 36779422]; GTF2A1L (IntAct/BioGRID) [PMID 25416956]; HCK (IntAct/BioGRID) [PMID 24728074]; HNF4A (BIND) [PMID 14988562]; HRAS (BioGRID) [PMID 30639242]; HSH2D (IntAct/BioGRID) [PMID 24728074]; HSPA1A (BioGRID) [PMID 31980649]; HSPA1B (BioGRID) [PMID 31980649]; HSPA7 (BioGRID) [PMID 31980649]; HSPD1 (IntAct) [PMID 31585087]; IGF1R (IntAct/BioGRID) [PMID 35384245]; INPP5D (HPRD) [PMID 11402314]; INPPL1 (IntAct/BioGRID) [PMID 24728074]; INSR (HPRD) [PMID 9658397]; ITK (IntAct/BioGRID) [PMID 24728074]; JAK1 (BioGRID) [PMID 9632795]; JUP (IntAct/BioGRID) [PMID 31980649]; KCNK3 (IntAct) [PMID 36012204]; KIF2A (IntAct) [PMID 31585087].
GAB1 interacts with KRAS (BioGRID) [PMID 30639242, 34079125]; LAMTOR1 (BioGRID) [PMID 34079125]; LAT2 (HPRD) [PMID 12486104]; LCK (IntAct/BioGRID) [PMID 24728074, 34079125]; LCP2 (IntAct) [PMID 12773374]; LGALS7 (IntAct/BioGRID) [PMID 28514442, 33961781]; LGALS7B (IntAct/BioGRID) [PMID 28514442, 33961781]; LRPPRC (IntAct/BioGRID) [PMID 31980649]; LTK (IntAct/BioGRID) [PMID 35384245]; LYN (IntAct/BioGRID) [PMID 24728074, 34079125]; MAD2L1 (BioGRID) [PMID 33961781]; MAP3K3 (BioGRID/HPRD) [PMID 12065326]; MAPK1 (HPRD) [PMID 12008033, 15379552]; MAPK3 (HPRD) [PMID 12008033, 15379552]; MAPK4 (HPRD) [PMID 12008033]; MARCKS (BioGRID) [PMID 34079125]; MARK2 (BioGRID) [PMID 22883624]; MET (BIND/IntAct/BioGRID/HPRD) [PMID 9242692, 10871282, 10913131, 10995442, 11894096]; MST1R (BioGRID/HPRD) [PMID 14982882]; NCK1 (IntAct/BioGRID) [PMID 24728074]; NCK2 (IntAct/BioGRID) [PMID 24728074]; NRAS (BioGRID) [PMID 30639242]; NTRK1 (IntAct/BioGRID) [PMID 25921289, 35384245]; NTRK2 (IntAct/BioGRID) [PMID 35384245]; NTRK3 (IntAct/BioGRID) [PMID 35384245].
GAB1 interacts with NUBP2 (BioGRID) [PMID 33961781]; OCLN (BioGRID) [PMID 34079125]; PABPC1 (IntAct/BioGRID) [PMID 31980649]; PABPC3 (IntAct/BioGRID) [PMID 31980649]; PARD3 (BioGRID) [PMID 22883624, 34079125]; PCM1 (BioGRID) [PMID 32062451]; PDGFRB (IntAct/BioGRID/HPRD) [PMID 14973141, 35384245]; PFKP (BioGRID) [PMID 29677490]; PIK3CA (IntAct) [PMID 8596638, 34591642]; PIK3CG (BioGRID/HPRD) [PMID 8596638, 10871282, 11453982]; PIK3R1 (IntAct/BioGRID/HPRD) [PMID 8596638, 9632795, 9658397, 9804835, 9891995, 10978177 and 7 more]; PIK3R2 (IntAct/BioGRID) [PMID 8596638, 9632795, 9804835, 11278704, 24728074]; PIK3R3 (IntAct/BioGRID) [PMID 8596638, 24728074]; PKHD1 (BioGRID) [PMID 22883624, 34079125]; PLCG1 (IntAct/BioGRID/HPRD) [PMID 8596638, 11507676, 24728074]; PLCG2 (IntAct/BioGRID/HPRD) [PMID 11507676, 24728074]; PRKCI (BioGRID) [PMID 22883624]; PTK6 (IntAct/BioGRID) [PMID 24728074]; PTPN11 (BIND/IntAct/BioGRID/HPRD) [PMID 8596638, 9632795, 9658397, 9804835, 10788507, 11278704 and 17 more]; PTPN12 (IntAct) [PMID 19167335]; PTPN18 (HPRD) [PMID 14660651]; PTPN9 (IntAct) [PMID 19167335]; PTPRA (IntAct/BioGRID) [PMID 27880917, 32062451]; PTPRB (IntAct) [PMID 19167335]; PTPRC (IntAct) [PMID 19167335].
GAB1 interacts with PTPRG (IntAct) [PMID 19167335]; PTPRJ (IntAct) [PMID 12475979, 19167335]; PTPRO (IntAct) [PMID 19167335]; PXN (IntAct) [PMID 14665621, 16717135]; RAB11A (BioGRID) [PMID 34079125]; RAB35 (BioGRID) [PMID 34079125]; RAC1 (BioGRID) [PMID 31871319]; RAC3 (BioGRID) [PMID 31871319]; RASA1 (IntAct/BioGRID) [PMID 15574420, 24728074]; RET (IntAct/BioGRID/HPRD) [PMID 11360177, 19914172, 32062451]; RHOA (BioGRID) [PMID 31871319]; RHOB (BioGRID) [PMID 34079125]; RHOD (BioGRID) [PMID 31871319]; RHOF (BioGRID) [PMID 31871319]; RHOG (BioGRID) [PMID 31871319]; RHOJ (BioGRID) [PMID 31871319]; RHOQ (BioGRID) [PMID 31871319]; RHOU (BioGRID) [PMID 31871319]; ROCK1 (BioGRID) [PMID 12748184]; RPS27A (IntAct/BioGRID) [PMID 31980649]; SFN (IntAct/BioGRID) [PMID 36931259]; SH2D1B (IntAct/BioGRID) [PMID 24728074]; SH2D2A (IntAct/BioGRID) [PMID 24728074]; SH2D3A (IntAct/BioGRID) [PMID 24728074]; SHC1 (IntAct/BioGRID/HPRD) [PMID 9804835, 11278704, 11707404, 12808090, 14982882, 24728074].
GAB1 interacts with SHC3 (IntAct/BioGRID) [PMID 24728074]; SLA (IntAct/BioGRID) [PMID 24728074]; SLA2 (IntAct/BioGRID) [PMID 24728074]; SLIRP (IntAct/BioGRID) [PMID 31980649]; SOCS3 (IntAct/BioGRID) [PMID 24728074]; SOCS6 (IntAct/BioGRID) [PMID 24728074]; SOS1 (BIND/IntAct/BioGRID/HPRD) [PMID 11707404, 23397142]; SRC (IntAct/BioGRID) [PMID 24728074]; STAP1 (IntAct/BioGRID) [PMID 24728074]; STX4 (BioGRID) [PMID 34079125]; STX6 (BioGRID) [PMID 34079125]; STX7 (BioGRID) [PMID 34079125]; STYK1 (IntAct/BioGRID) [PMID 35384245]; SUPT6H (IntAct/BioGRID) [PMID 24728074]; SYK (IntAct/BioGRID) [PMID 24728074]; SYP (BioGRID) [PMID 9890893]; TCTE1 (IntAct) [PMID 26638075]; TEC (IntAct/BioGRID) [PMID 24728074]; TNS1 (IntAct/BioGRID) [PMID 24728074]; TNS3 (IntAct/BioGRID) [PMID 24728074]; TNS4 (IntAct/BioGRID) [PMID 24728074]; TRIM15 (BioGRID) [PMID 25450970]; TUFM (IntAct/BioGRID) [PMID 28514442, 33961781]; VAV1 (IntAct/BioGRID) [PMID 24728074]; VAV2 (IntAct/BioGRID) [PMID 24728074].
GAB1 interacts with VAV3 (IntAct/BioGRID) [PMID 24728074]; VIRMA (BioGRID) [PMID 29507755]; VPS35 (IntAct) [PMID 24980502]; WEE2-AS1 (BioGRID) [PMID 36168628]; YAP1 (IntAct/BioGRID) [PMID 35044719]; YES1 (IntAct/BioGRID) [PMID 24728074]; YWHAB (IntAct/BioGRID) [PMID 36931259]; YWHAE (IntAct/BioGRID) [PMID 36931259]; YWHAG (IntAct/BioGRID) [PMID 36931259]; YWHAH (IntAct/BioGRID) [PMID 36931259]; YWHAQ (IntAct/BioGRID) [PMID 36931259]; YWHAZ (IntAct/BioGRID) [PMID 35271311, 36931259]; ZFPL1 (BioGRID) [PMID 34079125].
GAB1 is in a complex with SHC3 (CORUM) [PMID 15940252].